3-Sulfino-L-alanine
Homo sapiens, DSigDB

Evidence: text mining of abstracts

Genes named with it (1):
- CDON (cell adhesion associated, oncogene regulated): PMID 22045384, 21039937, 24646840, 19633968, 19633968, 23028699
